cell cycle progression in G1 phase: decreased duration
Saccharomyces cerevisiae S288C, Saccharomyces Genome Database phenotype annotations

Progression of cells through the G1 or first gap phase of the mitotic cell cycle, the interval between the completion of mitosis and the beginning of DNA synthesis.

Child terms with annotated genes: cell cycle progression in G1 phase: decreased duration (sirolimus) (1)

Genes whose perturbation gives this phenotype (32):
- CTR9 (Ctr9p): overexpression, classical genetics, increased percentage of cells in S/G2/M phase PMID:23234503
- BUB2 (Bub2p): null, heterozygous diploid, mutant cell population is depleted in G1 phase cells relative to a wild type population PMID:23531409
- CLB2 (B-type cyclin CLB2): null, homozygous diploid, systematic mutation set, percent of G1 cells less than two standard deviations (20.77%) below wild type when when assayed by  PMID:22438835
- BAT1 (branched-chain-amino-acid transaminase BAT1): null, classical genetics PMID:8692959
- HSL1 (protein kinase HSL1): null, homozygous diploid, systematic mutation set, percent of G1 cells less than two standard deviations (20.77%) below wild type when when assayed by  PMID:22438835
- WHI3 (mRNA-binding protein WHI3): reduction of function, classical genetics, shortened G1 phase; behaves like Tpk1p-phosphorylated (S568) Whi3p PMID:23471970
- SIC1 (cyclin-dependent protein serine/threonine kinase inhibiting protein SIC1): null, homozygous diploid, systematic mutation set, percent of G1 cells less than two standard deviations (20.77%) below wild type when when assayed by  PMID:22438835
- CLB5 (B-type cyclin CLB5): null, classical genetics PMID:1387626
- RTT101 (cullin RTT101): null, homozygous diploid, systematic mutation set, percent of G1 cells less than two standard deviations (20.77%) below wild type when when assayed by  PMID:22438835
- RAD54 (DNA-dependent ATPase RAD54): null, heterozygous diploid, mutant cell population is depleted in G1 phase cells relative to a wild type population PMID:23531409
- ERD1 (Erd1p): null, homozygous diploid, systematic mutation set, percent of G1 cells less than two standard deviations (20.77%) below wild type when when assayed by  PMID:22438835
- CLN2 (cyclin CLN2): activation, classical genetics PMID:2569741
- DSE2 (Dse2p): null, homozygous diploid, systematic mutation set, percent of G1 cells less than two standard deviations (20.77%) below wild type when when assayed by  PMID:22438835
- RAD57 (putative DNA-dependent ATPase RAD57): null, homozygous diploid, systematic mutation set, percent of G1 cells less than two standard deviations (20.77%) below wild type when when assayed by  PMID:22438835
- SHP1 (protein phosphatase regulator SHP1): null, homozygous diploid, systematic mutation set, percent of G1 cells less than two standard deviations (20.77%) below wild type when when assayed by  PMID:22438835
- RAD50 (MRX complex DNA-binding subunit): null, homozygous diploid, systematic mutation set, percent of G1 cells less than two standard deviations (20.77%) below wild type when when assayed by  PMID:22438835
- VPS24 (ESCRT-III subunit protein VPS24): null, classical genetics PMID:12829295
- MAD1 (coiled-coil domain-containing protein MAD1): null, heterozygous diploid, mutant cell population is depleted in G1 phase cells relative to a wild type population PMID:23531409
- TPD3 (protein phosphatase 2A structural subunit TPD3): null, heterozygous diploid, mutant cell population is depleted in G1 phase cells relative to a wild type population PMID:23531409
- MUS81 (Mus81p): null, homozygous diploid, mutant cell population is depleted in G1 phase cells relative to a wild type population PMID:23531409
- YKR047W: null, homozygous diploid, systematic mutation set, percent of G1 cells less than two standard deviations (20.77%) below wild type when when assayed by  PMID:22438835
- VPS30 (beclin 1): null, classical genetics PMID:12829295
- MMS1 (Mms1p): null, homozygous diploid, systematic mutation set, percent of G1 cells less than two standard deviations (20.77%) below wild type when when assayed by  PMID:22438835
- WHI5 (transcriptional repressor WHI5): null, classical genetics, null mutant has a shorter G1 phase which correlates with small cells size PMID:36406959; null, classical genetics, G1 phase is shortened in the null mutant relative to wt haploids PMID:32190787; null, homozygous diploid, G1 phase is shortened in the null mutant relative to wt diploids PMID:32190787
- SLX5 (SUMO-targeted ubiquitin ligase complex subunit SLX5): null, homozygous diploid, systematic mutation set, percent of G1 cells less than two standard deviations (20.77%) below wild type when when assayed by  PMID:22438835
- SGS1 (ATP-dependent DNA helicase SGS1): null, homozygous diploid, systematic mutation set, percent of G1 cells less than two standard deviations (20.77%) below wild type when when assayed by  PMID:22438835
- MUD1 (Mud1p): null, homozygous diploid, systematic mutation set, percent of G1 cells less than two standard deviations (20.77%) below wild type when when assayed by  PMID:22438835
- CLN3 (cyclin CLN3): activation, classical genetics PMID:2907481; overexpression, classical genetics PMID:2907481; activation, classical genetics, decreased fraction of unbudded, G1 phase cells PMID:3062366
- RTT109 (H3 histone acetyltransferase RTT109): null, homozygous diploid, systematic mutation set, percent of G1 cells less than two standard deviations (20.77%) below wild type when when assayed by  PMID:22438835
- RAD1 (ssDNA endodeoxyribonuclease RAD1): null, homozygous diploid, mutant cell population is depleted in G1 phase cells relative to a wild type population PMID:23531409
- SPE1 (ornithine decarboxylase SPE1): null, classical genetics, G1 phase is shortened compared to wt cells in both BY4741 and Y7092 backgrounds PMID:28357252
- MCM21 (Mcm21p): null, homozygous diploid, systematic mutation set, percent of G1 cells less than two standard deviations (20.77%) below wild type when when assayed by  PMID:22438835

Further genes annotated to more specific terms (1):
RRD1
